Phenotype: spindle orientation defective early emb
Species: Caenorhabditis elegans
Database: WormBase phenotype annotations
Description: The alignment of the spindle relative to other cellular structures in the cells of an embryo varies from that observed in control animals.
Identifier: WBPhenotype:0000760
Parent terms: is a spindle position orientation defective early emb; is a spindle orientation variant
Child terms with annotated genes: spindle orientation variant AB or P1 early emb (45)

Genes whose perturbation gives this phenotype (38):
- tba-2 (Tubulin alpha-2 chain): (RNAi) WBPaper00013420
- skr-2 (Skp1-related protein): (RNAi) WBPaper00004402; (RNAi) WBPaper00004811
- mom-5 (Protein mom-5): (allele) WBPaper00002870; (allele) WBPaper00003645
- gpa-16 (Guanine nucleotide-binding protein alpha-16 subunit): (allele) WBPaper00031928
- ppfr-1 (Serine/threonine-protein phosphatase 4 regulatory subunit 1): (RNAi) WBPaper00032438
- mig-14 (Protein wntless homolog): (allele) WBPaper00002870; (RNAi) WBPaper00027609
- csnk-1 (Casein kinase I gamma): (RNAi) WBPaper00004402; (RNAi) WBPaper00004811
- mig-5 (Segment polarity protein dishevelled homolog mig-5): (allele) WBPaper00028396
- mom-4 (Mitogen-activated protein kinase kinase kinase mom-4): (allele) WBPaper00002870
- csn-1 (COP9 signalosome complex subunit 1): (RNAi) WBPaper00005914
- ZK858.5 (TM2 domain-containing protein ZK858.5): (RNAi) WBPaper00006352
- mbk-2 (Dual specificity tyrosine-phosphorylation-regulated kinase mbk-2): (RNAi) WBPaper00006311; (RNAi) WBPaper00006352
- dcn-1 (Defective in cullin neddylation protein 1): (RNAi) WBPaper00026631
- wrm-1 (Armadillo repeat-containing protein wrm-1): (RNAi) WBPaper00035874
- csn-2 (COP9 signalosome complex subunit 2): (RNAi) WBPaper00005914
- mes-1 (Protein mes-1): (allele) WBPaper00040172
- tat-5 (Phospholipid-transporting ATPase;putative phospholipid-transporting ATPase tat-5): (RNAi) WBPaper00004402; (RNAi) WBPaper00004811
- ubxn-2 (SEP domain-containing protein;UBX domain-containing protein;UBX domain-containing protein 2): (RNAi) WBPaper00042369
- tgs-1 (Trimethylguanosine synthase): (RNAi) WBPaper00004402; (RNAi) WBPaper00004811
- mel-26 (Protein maternal effect lethal 26;Protein roadkill): (allele) WBPaper00032438; (RNAi) WBPaper00006352
- R06B9.7: (allele) WBPaper00002870
- hmp-2 (Armadillo/beta-catenin-like repeat protein;Beta-catenin-like protein hmp-2): (RNAi) WBPaper00035874
- zyg-9 (Zygote defective protein 9): (RNAi) WBPaper00003099
- csn-4 (COP9 signalosome complex subunit 4): (RNAi) WBPaper00005914
- mom-1 (Protein-serine O-palmitoleoyltransferase porcupine): (allele) WBPaper00002870; (allele) WBPaper00002871
- spd-3 (Spindle defective protein 3): (allele) WBPaper00031120
- goa-1 (Guanine nucleotide-binding protein G(o) subunit alpha): (RNAi) WBPaper00004402; (RNAi) WBPaper00004811
- csn-6 (COP9 signalosome complex subunit 6): (RNAi) WBPaper00005914
- rfl-1 (NEDD8-activating enzyme E1 catalytic subunit): (allele) WBPaper00033469
- csn-3 (COP9 signalosome complex subunit 3): (RNAi) WBPaper00005914
- lat-1 (Latrophilin-like protein 1): (allele) WBPaper00035406
- par-5 (14-3-3 domain-containing protein;14-3-3-like protein 1): (allele) WB:WBVar00088026; (RNAi) WBPaper00005079
- mom-2 (Protein mom-2): (allele) WBPaper00002870; (RNAi) WBPaper00027609
- tba-1 (Tubulin alpha chain): (RNAi) WBPaper00013420
- gsk-3 (Glycogen synthase kinase-3): (RNAi) WBPaper00004402; (RNAi) WBPaper00004811; (RNAi) WBPaper00035874; 1 more
- Y95B8A.21: (allele) WBPaper00031928
- cdc-42 (Cell division control protein 42 homolog): (RNAi) WBPaper00004196
- csn-5 (COP9 signalosome complex subunit 5): (RNAi) WBPaper00005914

Further genes annotated to more specific terms (41):
air-1 atad-3 cin-4 cyb-3 cye-1 cyp-31A2 ddx-23 dli-1 F54E7.9 F58B6.11 gpr-1 gpr-2 hel-1 ify-1 K07C11.11 kbp-4 let-99 lin-5 lrr-1 mel-28 mex-6 npp-1 ooc-3 par-1 par-2
par-3 par-4 pri-2 puf-3 rab-18 rfc-3 rsa-1 ruvb-2 sart-3 skp-1 smc-4 spn-4 syf-1 T04A8.7 top-2 zyg-11
